Organism: Homo sapiens
Source: TFLink, small- and large-scale evidence

Targets (1):
MMP10

Transcription factor: ZNF267 (zinc finger protein 267)
